Picalm
Mus musculus, miEAA, miRTarBase mature

microRNAs (2):
mmu-miR-301b-3p, mmu-miR-362-5p
